microRNA: gga-let-7k-3p
Species: Gallus gallus
Database: miRDB v6.0
Method: targets predicted by MirTarget, scored from 50 to 100; a score above 80 is most likely real

Predicted targets, score 80 to 90 (219):
RIC3, C17orf75, SCN3A, TBC1D4, E2F6, PPIF, ARHGAP44, EML5, KLHL7, EHMT1, MAN1A2, SLC7A11, LSM14A, PELI3, RAB11FIP3, KCNG3, DDX19, DCX, CDC73, SPRY1, KMT2C, CDC42EP3, FUT9, ZNF292, BNIP2,
EPHA2, ZNF488, ARHGAP20, CPNE2, SYAP1, PCDH9, KRAS, FAM177A1, GLP2R, VAT1, PUM1, AP1S3, BMPER, CUL1, FAM210A, HECTD2, CPEB2, KIF5B, CHL1, ANAPC10, APPL1, CNOT6L, ARL14EP, TMEM204, SH3PXD2A,
FASTKD1, NOM1, RIF1, LARP1B, GOLPH3, DHX30, UHRF1BP1L, MYOD1, GRID1, HMGN1, SLC6A15, KCTD15, SAXO6, MTR, MRPL53, CNKSR2, PLA2G7, GLRB, KLF5, PDAP1, SGK3, LGALSL, HPGD, CNBP, BCL10,
TLE4, DLL4, ZNF326, LHX5, TAB3, ELAPOR2, MINDY3, UBE2W, PAN3, LOC107051715, ALDH1A3, SERAC1, CFLAR, SPIN1, LOC107049174, LIN28A, KIF3A, CNEP1R1, IGFBP1, UNKL, SF3B1, HOXA7, RBPJ, LGR4, RABGAP1,
SGMS2, DACH1, CCDC186, RAB39A, KDM6A, ATVR1, MFSD14A, CALD1, SHROOM2, SUB1, XPO1, MANEA, WWC1, RBM27, BBX, LTN1, RUFY1, GUCY1A2, BNIP3, ARHGAP12, G3BP1, CEP44, CTDP1, BTAF1, PLCB4,
PPM1D, SLC45A4, TCF7L2, SRD5A1, KRT6A, PFKFB3, CHMP2B, PIBF1, DENND2B, LRRC1, SLC6A17, FRMD4B, ANO1, RMND5A, UBR1, FAS, LPGAT1, ZNRF3, ATP13A3, CTNNA1, FAM117B, NFAT5, TBC1D15, MSANTD2, ZBTB43,
FBXL17, ANXA7, ARID1B, LRRC49, SP4, DPP6, TRHDE, NCOA2, PRPS1L1, FGF7, KCNK13, MORC4, TCF3, ACCS, MOSPD2, CEPT1, BMPR1A, ZFAND2A, VCAM1, PSMD6, SNAPC1, RHOA, ACTR3, NONO, PDE10A,
PPARA, ELAVL1, GDAP1, MAP2, HHAT, NCAM2, AP3S1, INTS6, CASP8AP2, USP34, PHF20L1, ARIH1, RNF24, TRAPPC8, PPM1A, NR2C2, SYN3, POU2F1, XKR7, CASP6, OSBPL3, STIM2, AMMECR1, ZFPM2, VCL,
ID1, WTIP, COL9A3, JPH1, ANGPTL5, KPNA3, ARFGEF2, EXOC6, OPN4-1, NAB1, ALG12, RMI1, UBQLN1, MON2, RFLNA, GABBR2, MTMR6, SALL3, ZNF644

Predicted targets, score 90 to 100 (194):
NBEA, KIAA1217, ZNF800, ITFG2, ICK, FOXO1, FBXL3, SLC18A2, IRF1, SPRY2, TSPAN2, SEPHS1, RICTOR, OPA1, MARK1, DESI2, KLF4, G2E3, MOSPD1, USP12, EMP2, SYT14, LHX9, PLPP3, GNG13,
HHIP, ESRP2, FGF1, CUL4B, SEPTIN9, WDR60, LRP1B, PTPRO, CEP128, GUCY1B3, N4BP2, GUCY1A3, ZC3H12B, ZFX, ERBIN, DLL1, MBNL2, ATAD5, AP2A2, CAND1, UBA3, SLITRK6, UTRN, TCERG1L, DUSP6,
NR4A2, BHLHE40, CUL3, TRIM63, C16orf52, DCAF1, FGD6, PPP4R2, HERC2, LRP6, MAST4, SNRNP40, BTBD6, SLC25A29, TMOD3, ARHGAP45, TNFRSF11B, KCNA4, ARID4B, EPC1, FRS2, MECOM, NRP1, CCSER1, TRAK1,
PPP1R14D, B3GNT2, NEUROG2, MARCHF6, ZFYVE21, NEDD9, NIPAL1, SBF2, WAC, DNAJC6, LEMD3, TOB1, MCU, SUN1, ACTL6A, RAB10, ITGA6, EIF4G3, USP6, SOS2, RAD21, ANKS1B, NRP2, OTUD1, EIF4ENIF1,
DMTF1, HNRNPDL, CNTN1, SDC2, ALDH5A1, KDM2B, REV3L, HACD2, PSD3, PLCE1, DGKB, BMPR2, PLK1, NR4A3, HECTD1, PTPRE, ANK3, STARD13, LOC426615, INO80D, SOCS6, YY2, EEA1, KLF12, PI15,
HNRNPD, FAM3C, NCKAP1, ZCCHC24, SYT1, BDNF, VSTM2A, GPSM2, RHBDD1, DCUN1D4, PPP3CA, CRISPLD1, PHYHIPL, MITF, VEZF1, CDH1, PPP1R21, PUM2, IDS, TMEM128, ELAVL2, BOC, MNX1, ZNF827, NPY,
CNTN5, CTNNB1, USP7, LIN54, SLC23A2, PAK2, PIAS1, KIF11, SLC35F5, SLC6A11, BNC1, WEE1, CNOT6, CHERP, CNTNAP1, KLHL2, RBFOX2, ZMYND8, THBS4, ADAMTS5, SYNGR3, MED13, DTNBP1, ITM2B, PLPPR5,
TSHZ3, CNR1, N4BP1, CPSF6, TMEM68, RAB20, CPEB3, GOLGA7, AUTS2, MFSD2A, RTN1, CERT1, TMTC2, TRPM7, AKAP6, LIN9, WNT5B, MAL2, TLE1

Transcript models since retired from RefSeq, score 80 or more (315):
NM_204907 XM_001233098 XM_003640497 XM_003642083 XM_003642612 XM_003642990 XM_004935338 XM_004935478 XM_004936054 XM_004936967 XM_004938092 XM_004938282 XM_004938334 XM_004938336 XM_004938482 XM_004939175 XM_004939343 XM_004940500 XM_004940501 XM_004940502 XM_004940505 XM_004940506 XM_004940510 XM_004942427 XM_004942428
XM_004942430 XM_004942982 XM_004943504 XM_004946741 XM_004947062 XM_004947063 XM_004947064 XM_004947065 XM_004947066 XM_004947068 XM_015273238 XM_015273242 XM_015274382 XM_015274385 XM_015274392 XM_015274396 XM_015274401 XM_015274407 XM_015274411 XM_015274425 XM_015274431 XM_015274436 XM_015274440 XM_015274443 XM_015275115
XM_015275234 XM_015275474 XM_015275593 XM_015275682 XM_015276115 XM_015276116 XM_015276125 XM_015276127 XM_015276539 XM_015277249 XM_015277523 XM_015277530 XM_015277606 XM_015277608 XM_015277610 XM_015277634 XM_015277635 XM_015277636 XM_015277711 XM_015277834 XM_015278050 XM_015278051 XM_015278054 XM_015278055 XM_015278056
XM_015278058 XM_015278063 XM_015278065 XM_015278068 XM_015278069 XM_015278160 XM_015278173 XM_015278174 XM_015278175 XM_015278176 XM_015278177 XM_015278178 XM_015278179 XM_015278625 XM_015278687 XM_015278728 XM_015278741 XM_015278744 XM_015278750 XM_015278755 XM_015278762 XM_015278775 XM_015278844 XM_015278895 XM_015279006
XM_015279875 XM_015279877 XM_015279889 XM_015280129 XM_015280132 XM_015280248 XM_015280344 XM_015280412 XM_015280413 XM_015280736 XM_015281222 XM_015281223 XM_015281224 XM_015281226 XM_015281227 XM_015281228 XM_015281229 XM_015281230 XM_015281298 XM_015281430 XM_015281729 XM_015281730 XM_015281731 XM_015281732 XM_015281831
XM_015281832 XM_015281833 XM_015281836 XM_015281838 XM_015281876 XM_015281877 XM_015281879 XM_015282028 XM_015282030 XM_015282033 XM_015282080 XM_015282600 XM_015282785 XM_015283757 XM_015283854 XM_015283857 XM_015283859 XM_015283860 XM_015283899 XM_015283900 XM_015284110 XM_015284111 XM_015284113 XM_015284306 XM_015284307
XM_015284308 XM_015284454 XM_015284635 XM_015284687 XM_015284688 XM_015284689 XM_015284690 XM_015284697 XM_015284705 XM_015284710 XM_015284937 XM_015284938 XM_015284939 XM_015284940 XM_015284941 XM_015284942 XM_015284959 XM_015284964 XM_015284965 XM_015284966 XM_015284967 XM_015284971 XM_015285491 XM_015285492 XM_015285516
XM_015285518 XM_015285519 XM_015285520 XM_015285912 XM_015285916 XM_015285918 XM_015286149 XM_015286151 XM_015286152 XM_015286154 XM_015286162 XM_015286243 XM_015286383 XM_015286384 XM_015286386 XM_015286387 XM_015286488 XM_015286508 XM_015286613 XM_015286614 XM_015286616 XM_015287364 XM_015287945 XM_015287962 XM_015287963
XM_015287979 XM_015288009 XM_015288046 XM_015288060 XM_015288062 XM_015288065 XM_015288066 XM_015288072 XM_015288075 XM_015288085 XM_015288228 XM_015288356 XM_015288442 XM_015288613 XM_015288839 XM_015289041 XM_015289042 XM_015289044 XM_015289318 XM_015289319 XM_015289322 XM_015289323 XM_015289325 XM_015289327 XM_015289328
XM_015289329 XM_015289330 XM_015289331 XM_015289332 XM_015289333 XM_015289334 XM_015289339 XM_015289340 XM_015289342 XM_015289684 XM_015289938 XM_015290127 XM_015290131 XM_015290132 XM_015290133 XM_015290134 XM_015290252 XM_015290364 XM_015290365 XM_015290666 XM_015290667 XM_015290668 XM_015290669 XM_015290670 XM_015290671
XM_015290672 XM_015290673 XM_015290674 XM_015290677 XM_015290678 XM_015290681 XM_015290684 XM_015290742 XM_015290911 XM_015291396 XM_015291398 XM_015291659 XM_015291986 XM_015292124 XM_015292451 XM_015292470 XM_015292584 XM_015292585 XM_015292586 XM_015292588 XM_015292957 XM_015292959 XM_015292960 XM_015292961 XM_015293116
XM_015293214 XM_015293216 XM_015293232 XM_015293465 XM_015294014 XM_015294029 XM_015294033 XM_015294493 XM_015294519 XM_015294520 XM_015294578 XM_015294706 XM_015295250 XM_015296701 XM_015296702 XM_015296703 XM_015296705 XM_015296708 XM_015296712 XM_015296714 XM_015297371 XM_015298708 XM_015298710 XM_015298711 XM_015299598
XM_015299600 XM_015299669 XM_015299670 XM_015299928 XM_015299930 XM_015300112 XM_015301090 XM_015302242 XM_015302624 XM_015302626 XM_414155 XM_416018 XM_416996 XM_417506 XM_422162
